Organism: Homo sapiens
Source: TransmiR v3, ChIP-seq

Level 1: binding at a predicted promoter (39):
hsa-mir-10396a, hsa-mir-10396b, hsa-mir-103a-1, hsa-mir-10401, hsa-mir-1179, hsa-mir-12136, hsa-mir-1244-1, hsa-mir-30c-1, hsa-mir-30e, hsa-mir-339, hsa-mir-3648-1, hsa-mir-3648-2, hsa-mir-3978, hsa-mir-4442, hsa-mir-4496, hsa-mir-4746, hsa-mir-4750, hsa-mir-4773-2, hsa-mir-4999, hsa-mir-5087, hsa-mir-568, hsa-mir-640, hsa-mir-652, hsa-mir-659, hsa-mir-6721,
hsa-mir-6724-1, hsa-mir-6724-3, hsa-mir-6724-4, hsa-mir-6737, hsa-mir-6751, hsa-mir-6752, hsa-mir-6754, hsa-mir-6810, hsa-mir-6846, hsa-mir-6871, hsa-mir-6883, hsa-mir-7-2, hsa-mir-7106, hsa-mir-8089

Level 2: binding at a promoter supported by high-throughput data (78):
- hsa-let-7a-1
- hsa-let-7d
- hsa-let-7f-1
- hsa-mir-103a-2
- hsa-mir-1178
- hsa-mir-1273d
- hsa-mir-128-1
- hsa-mir-1291
- hsa-mir-1306
- hsa-mir-1307
- hsa-mir-130b
- hsa-mir-148b
- hsa-mir-185
- hsa-mir-22
- hsa-mir-2467
- hsa-mir-301a
- hsa-mir-301b
- hsa-mir-3162
- hsa-mir-3163
- hsa-mir-3181
- hsa-mir-3198-2
- hsa-mir-3618
- hsa-mir-3652
- hsa-mir-3654
- hsa-mir-3655
- hsa-mir-3909
- hsa-mir-3940
- hsa-mir-4258
- hsa-mir-4312
- hsa-mir-4440
- hsa-mir-4441
- hsa-mir-4479
- hsa-mir-4517
- hsa-mir-4525
- hsa-mir-454
- hsa-mir-4690
- hsa-mir-4691
- hsa-mir-4729
- hsa-mir-4745
- hsa-mir-4748
- hsa-mir-4753
- hsa-mir-4796
- hsa-mir-4800
- hsa-mir-5088
- hsa-mir-5187
- hsa-mir-548bb
- hsa-mir-5690
- hsa-mir-571
- hsa-mir-593
- hsa-mir-6133
- hsa-mir-635
- hsa-mir-637
- hsa-mir-638
- hsa-mir-648
- hsa-mir-6515
- hsa-mir-658
- hsa-mir-6728
- hsa-mir-6729
- hsa-mir-6735
- hsa-mir-6762
- hsa-mir-6785
- hsa-mir-6786
- hsa-mir-6791
- hsa-mir-6793
- hsa-mir-6798
- hsa-mir-6799
- hsa-mir-6801
- hsa-mir-6819
- hsa-mir-6825
- hsa-mir-6833
- hsa-mir-6851
- hsa-mir-6877
- hsa-mir-6878
- hsa-mir-7-1
- hsa-mir-7113
- hsa-mir-769
- hsa-mir-7976
- hsa-mir-942

Transcription factor: DDX20 (DEAD-box helicase 20)
